Compound: PHYSOSTIGMINE
Species: Homo sapiens
Database: DGIdb

Targets (4):
- ALDH1A1 (aldehyde dehydrogenase 1 family member A1): DTC
- ACHE (acetylcholinesterase (Yt blood group)): inhibitor; GuideToPharmacology, TEND, TdgClinicalTrial
- EHMT2 (euchromatic histone lysine methyltransferase 2): DTC
- BCHE (butyrylcholinesterase): inhibitor; GuideToPharmacology
